Organism: Gallus gallus
Source: Gene Ontology annotations
Aspect: biological process
Evidence codes: ISS sequence or structural similarity

Genes annotated directly (2):
- NTRK1 (neurotrophic receptor tyrosine kinase 1): involved in, ISS
- THY1 (Thy-1 cell surface antigen): involved in, ISS

Further genes annotated to more specific terms (1):
SDC4

GO term: positive regulation of GTPase activity
Any process that activates or increases the activity of a GTPase.
Identifier: GO:0043547
Synonyms: up regulation of GTPase activity; up-regulation of GTPase activity; upregulation of GTPase activity
Parent terms: is a regulation of GTPase activity; is a positive regulation of hydrolase activity
Child terms with annotated genes: activation of GTPase activity (1)
